# SALL1 (spalt like transcription factor 1)

Organism: Homo sapiens
Source: ChEA3 tissue library, pancreas
Content: genes co-expressed with the factor in samples of this tissue

Co-expressed genes (299):
POU3F4, VANGL2, SOX11, TUBB2B, IGDCC3, MSI1, SP8, RCOR2, SOX2, MEGF10, SOX1, NEUROD4, CRB2, DPYSL5, SOX3, MARCKS, POU3F2, HES5, DCX, SPSB4, GPC2, DBX1, RFX4, UNCX, PTPRD,
NEFL, ACVR2B, LRRC4B, GSX2, CELSR2, FREM2, GFRA1, HOXD4, PCDH19, LRRN1, HS6ST2, GPR50, DLL1, PURG, ZMYM3, LLGL1, AMOT, LRCH2, CRABP1, FAM131B, FAM171A2, SOX21, SLITRK2, POU3F3, BRSK1,
CECR2, SEMA5B, FAM181A, COL4A5, NCAN, NLGN4X, NDNF, PAX3, HIC2, TMEM178A, PCDHB5, IGDCC4, NREP, KDM5B, HOXD3, PRKAB2, LHFPL1, SDK2, GREB1, FIGNL2, SBK1, IGF2BP1, CXXC4, MEX3B, AUTS2,
GTF2IP4, ARID3A, AC104131.1, CTNND2, NPY5R, NHLH1, GPC4, MAGED4B, PLCL1, FGFBP3, IGLON5, SMIM10L2A, NIPSNAP1, LIN28B, KDM6A, GPM6B, SALL2, PCDHGB4, PCDHB2, TMEFF1, CAMKV, CASK, IGF2, DPP10, ACSS3,
SMTNL2, KLHL13, TRIM24, AC009336.19, COL4A6, SLC6A5, OR5M3, EFS, GYG2, MYCN, SOX4, ELAPOR2, MACROH2A2, FOXA1, EMID1, RARB, TSPAN6, CCDC8, VPS37D, PHF21B, NPY1R, FNDC5, NRXN3, HEPH, GAL3ST3,
DPY19L3, PRTG, RPRM, MEX3A, SPMIP5, SERPINF2, DSC2, ANGPT2, COL26A1, SSC4D, WSB1, RP11-344E13.1, C5, RAD1P2, HOXD1, FBN3, GUCY1A2, RNF122, ELAVL2, CRISPLD1, DCC, CDKN1C, NEUROG1, MPPED1, CNTN2,
NINL, SALL4, ISX, TMSB15A, CADM3, ADAMTS7, PCDHGA11, CPXM1, CADM4, MYCL, GUCA1A, PLPPR3, PXDN, TTYH1, EFNB3, GATA4, RND2, RHOU, MOXD1, ADGRL3, TMEM47, TP53INP1, BNIP3P9, SLC7A3, BMF,
WDR86, SERINC5, ARID3B, CRACD, LIN7A, GFRA3, PLEKHA8, HNRNPA0, RP11-325K19.6, APOA1, IREB2, NR6A1, TYRO3, WASF3, PLD3, KCTD16, IGFBP2, ADGRA3, ZNF711, LRIG3, FRAS1, DIPK2A, TRIM71, ROBO1, NELL2,
CDH6, VWCE, STMN4, C2orf69P3, IGSF3, CLDN19, LRAT, RP5-961K14.1, GTF2IP1, CNTFR, CBX2, LAMA1, SEMA6A, TEAD2, TGIF2, FZD2, C2CD4C, DNMT3A, ARHGAP42P2, LRP6, EPHX3, N4BP2, TMEM35A, TLCD4, TBX22,
RAP2C, ZNF532, QPRT, CAMK2D, SINHCAF, NHLH2, PTPRS, CDH2, TMTC4, BDH2, VRTN, KCNT2, CTPS2, SERPINA11, ZNF764, TET1, MAGED1, GLB1, LRRTM1, KLHDC8B, PABPC4L, AFDN, RP11-364B14.3, PTCH1, GCNT1,
RBM46, NEUROG3, CD276, SHROOM2, ARL5B, HOXB1, ZCCHC12, DCAF12L2, BCAM, GATA6, LHX5, GDF3, PDE6B, PTN, ZNF286A, DPYSL4, TLX3, FRZB, PPP1R3B, JPH3, ADGRL2, GALNT16, PAPSS1, MDK, CKAP4,
SSBP3, GLYATL1, ARHGAP42, ART5, TF, YPEL4, LAMB1, VTN, HOXA4, BMP3, PCDHA10, AGPAT4, PBX2, BCL7A, RP11-216N14.5, MAF, SHD, RAB11FIP4, PGA5, TMEM200C, APOE, RCN2, MFAP2, FOXB1
